# dol-P-Man:Man(5)GlcNAc(2)-PP-Dol alpha-1,3-mannosyltransferase activity

Organism: Xenopus laevis
Source: Gene Ontology annotations
Aspect: molecular function
Evidence codes: IEA electronic annotation

Catalysis of the reaction: an alpha-D-Man-(1->2)-alpha-D-Man-(1->2)-alpha-D-Man-(1->3)-[alpha-D-Man-(1->6)]-beta-D-Man-(1->4)-beta-D-GlcNAc-(1->4)-alpha-D-GlcNAc-diphospho-di-trans,poly-cis-dolichol + a di-trans,poly-cis-dolichyl beta-D-mannosyl phosphate = an alpha-D-Man-(1->2)-alpha-D-Man-(1->2)-alpha-D-Man-(1->3)-[alpha-D-Man-(1->3)-alpha-D-Man-(1->6)]-beta-D-Man-(1->4)-beta-D-GlcNAc-(1->4)-alpha-D-GlcNAc-diphospho-di-trans,poly-cis-dolichol + a di-trans,poly-cis-dolichyl phosphate + H+.

Genes annotated directly (1):
- alg3.S (ALG3, alpha-1,3- mannosyltransferase S homeolog): enables, IEA

Identifier: GO:0052925
Parent terms: is a alpha-1,3-mannosyltransferase activity; is a GlcNAc(2)-PP-Dol mannosyltransferase activity
